Organism: Homo sapiens
Source: Probes & Drugs

Targets (7):
- ALDH1A1 (aldehyde dehydrogenase 1 family member A1): biochemical pActivity 5.1
- ALOX15 (arachidonate 15-lipoxygenase): biochemical pActivity 4.6
- HSD17B10 (hydroxysteroid 17-beta dehydrogenase 10): biochemical pActivity 4.45
- TGR: biochemical pActivity 4.35
- FTL (ferritin light chain): biochemical pActivity 4.9
- USP2 (ubiquitin specific peptidase 2): biochemical pActivity 5.2
- HPGD (15-hydroxyprostaglandin dehydrogenase): biochemical pActivity 4.5

Compound: WAY-301853
